# LRRC1

Organism: Homo sapiens
Source: miEAA, miRTarBase mature

microRNAs (32):
hsa-miR-101-3p hsa-miR-1185-1-3p hsa-miR-1185-2-3p hsa-miR-1193 hsa-miR-124-3p hsa-miR-125b-2-3p hsa-miR-127-5p hsa-miR-144-3p hsa-miR-150-3p hsa-miR-22-3p hsa-miR-2277-5p hsa-miR-2355-5p hsa-miR-3681-5p hsa-miR-3691-5p hsa-miR-3714 hsa-miR-3910 hsa-miR-4282 hsa-miR-4286 hsa-miR-432-3p hsa-miR-432-5p hsa-miR-4426 hsa-miR-4634 hsa-miR-4635 hsa-miR-4647 hsa-miR-4662b
hsa-miR-4681 hsa-miR-506-3p hsa-miR-5579-5p hsa-miR-5582-5p hsa-miR-652-3p hsa-miR-6849-5p hsa-miR-7843-3p
